Organism: Homo sapiens
Source: Rat Genome Database disease ontology annotations
Evidence codes: EXP inferred from experiment; IAGP association of genotype and phenotype

Genes annotated directly (2):
- ATP1A2 (ATPase Na+/K+ transporting subunit alpha 2): IAGP from ClinVar
- SCN2A (sodium voltage-gated channel alpha subunit 2): EXP from CTD; IAGP from ClinVar; IAGP from OMIM; 33 more

Disease: benign familial infantile seizures 3
A benign familial infantile epilepsy that is characterized by afebrile partial complex or generalized tonic-clonic seizures occurring between 3 and 12 months of age with a good response to medication and no neurologic sequelae and that has material basis in mutations in the SCN2A gene on chromosome 2q24.
Identifier: DOID:0081116
Synonyms: benign familial infantile convulsions 3; benign familial neonatal convulsions 3; benign familial neonatal-infantile seizures; benign neonatal epilepsy, 3; BFIC3; BFIS3
Parent terms: is a autosomal dominant disease; is a benign familial infantile epilepsy
